Myeloid cell, Colon
Homo sapiens, CellMarker 2.0

Cell Ontology: CL:0000763
Papers: Intra- and Inter-cellular Rewiring of the Human Colon during Ulcerative Colitis. Cell 2019 (PMID 31348891) | Transcriptome-Wide Association Study for Inflammatory Bowel Disease Reveals Novel Candidate Susceptibility Genes in Specific Colon Subsites and Tissue Categories. Journal of Crohn's & colitis 2021 (PMID 34286847)
Tissue: Colon
Condition: normal

Marker genes (11):
- S100A9 (S100 calcium binding protein A9): experiment (PMID 31348891)
- TPSAB1 (tryptase alpha/beta 1): experiment (PMID 31348891)
- HLA-DOB (major histocompatibility complex, class II, DO beta): experiment (PMID 34286847)
- CLEC10A (C-type lectin domain containing 10A): experiment (PMID 31348891)
- NKG7 (natural killer cell granule protein 7): experiment (PMID 31348891)
- NFKBIA (NFKB inhibitor alpha): experiment (PMID 34286847)
- CTSS (cathepsin S): experiment (PMID 34286847)
- OSM (oncostatin M): experiment (PMID 31348891)
- CD1C (CD1c molecule): experiment (PMID 31348891)
- S100A8 (S100 calcium binding protein A8): experiment (PMID 31348891)
- KLRC1 (killer cell lectin like receptor C1): experiment (PMID 31348891)
